Organism: Homo sapiens
Source: Gene Ontology annotations
Aspect: biological process
Evidence codes: IBA biological aspect of ancestor

Genes annotated directly (1):
- SYNC: involved in, IBA

Further genes annotated to more specific terms (90):
- KRT15 (keratin 15)
- KRT39 (keratin 39)
- KRT26 (keratin 26)
- NEFM (neurofilament medium chain)
- AGFG2 (ArfGAP with FG repeats 2)
- DSP (desmoplakin)
- KRT31 (keratin 31)
- KRT1 (keratin 1)
- KRT6C (keratin 6C)
- INA
- KRT84 (keratin 84)
- KRT7 (keratin 7)
- KRT80 (keratin 80)
- PKP2 (plakophilin 2)
- KRT82 (keratin 82)
- KRT86 (keratin 86)
- KRT38 (keratin 38)
- KLHL24 (kelch like family member 24)
- KRT33A (keratin 33A)
- KRT77 (keratin 77)
- ATXN3 (ataxin 3)
- KRT33B (keratin 33B)
- KRT14 (keratin 14)
- SOD1 (superoxide dismutase 1)
- KRT75 (keratin 75)
- KRT10 (keratin 10)
- KRT79 (keratin 79)
- KRT27 (keratin 27)
- KRT3 (keratin 3)
- KRT20 (keratin 20)
- KRT40 (keratin 40)
- AGFG1 (ArfGAP with FG repeats 1)
- KRT73 (keratin 73)
- SACK1H (scaffolding CK1 anchoring protein H)
- KRT6A (keratin 6A)
- PPL (periplakin)
- MACF1 (microtubule actin crosslinking factor 1)
- SYNM (synemin)
- BFSP2 (beaded filament structural protein 2)
- KRT6B (keratin 6B)
- KRT23 (keratin 23)
- TOR1A (torsin family 1 member A)
- KRT76 (keratin 76)
- KRT17 (keratin 17)
- MTM1 (myotubularin 1)
- GFAP (glial fibrillary acidic protein)
- KRT25 (keratin 25)
- KRT83 (keratin 83)
- KRT19 (keratin 19)
- KRT5 (keratin 5)
- KRT36 (keratin 36)
- DES (desmin)
- KRT78 (keratin 78)
- KRT32 (keratin 32)
- KRT28 (keratin 28)
- KRT12 (keratin 12)
- LOC100653049 (keratin, type I cuticular Ha4)
- KRT13 (keratin 13)
- EVPL (envoplakin)
- BBLN (bublin coiled coil protein)
- PKP1 (plakophilin 1)
- KRT9 (keratin 9)
- KRT71 (keratin 71)
- KRT37 (keratin 37)
- KRT74 (keratin 74)
- KRT85 (keratin 85)
- KRT2 (keratin 2)
- ATF2 (activating transcription factor 2)
- KRT24 (keratin 24)
- BFSP1 (beaded filament structural protein 1)
- KRT18 (keratin 18)
- KRT16 (keratin 16)
- KRT8 (keratin 8)
- ATP8A2 (ATPase phospholipid transporting 8A2)
- NEFH (neurofilament heavy chain)
- TCHH (trichohyalin)
- KRT81 (keratin 81)
- KRT72 (keratin 72)
- CSNK1A1 (casein kinase 1 alpha 1)
- KRT34 (keratin 34)
- VIM (vimentin)
- EVPLL (envoplakin like)
- DST (dystonin)
- PLEC (plectin)
- PRPH (peripherin)
- EPPK1 (epiplakin 1)
- KRT4 (keratin 4)
- KRT35 (keratin 35)
- NEFL (neurofilament light chain)
- DNAJB6 (DnaJ heat shock protein family (Hsp40) member B6)

GO term: intermediate filament-based process
Any cellular process that depends upon or alters the intermediate filament cytoskeleton, that part of the cytoskeleton comprising intermediate filaments and their associated proteins.
Identifier: GO:0045103
Parent terms: is a cellular process
Child terms with annotated genes: intermediate filament cytoskeleton organization (90)
